PMC3789264 F5
Homo sapiens, Enrichr library PFOCR Pathways 2023

Study: PMC3789264
Set type: genes read from a pathway figure of a published paper
Resource: https://pfocr.wikipathways.org/

Genes (10):
AHNAK, ALB, CEND1, GAPDH, GAPDH-PS15, INA, MAPT, MARCKS, MBP, SLC9D1
